Organism: Homo sapiens
Source: Harmonizome dataset PFOCR Pathway Figure Associations 2023
Set type: pathway

Genes (17):
ARAF, PTPN1, ESR2, JAK3, AKT1, BAD, IL4, FYN, IRS1, BCR, EGFR, SRC, GRB2, EDN1, DVL2, FER, IL3

Set: PMC2785475__F4
Expression-Based Network Biology Identifies Alteration in Key Regulatory Pathways of Type 2 Diabetes and Associated Risk/Complications (Pathway Figure Optical Character Recognition, )
Study: PMC2785475
Link: https://pfocr.wikipathways.org/figures/PMC2785475__F4.html
